positive regulation of gibberellin biosynthetic process
Arabidopsis thaliana, Gene Ontology annotations

Any process that activates, maintains or increases the frequency, rate or extent of the chemical reactions and pathways resulting in the formation of gibberellins.

Identifier: GO:0010372
Parent terms: is a regulation of gibberellin biosynthetic process; is a positive regulation of lipid biosynthetic process; is a positive regulation of small molecule metabolic process
Regulates: positively regulates gibberellin biosynthetic process
Aspect: biological process
Evidence codes: IEA electronic annotation; IMP mutant phenotype

Genes annotated directly (3):
- DAG2 (Dof-type zinc finger DNA-binding family protein): acts upstream of or within, IMP PMID:25850831
- Tudor1 (TUDOR-SN protein 1): involved in, IMP PMID:25205572; IEA
- Tudor2 (TUDOR-SN protein 2): involved in, IMP PMID:25205572; IEA
